# CNOT3-19339689-MESC-mouse

Organism: Mus musculus (genes given as human orthologs)
Source: Harmonizome dataset ChEA Transcription Factor Binding Site Profiles
Set type: transcription factor binding site profile
Association: gene-transcription factor binding site profile associations from low-throughput or high-throughput transcription factor functional studies
Measurement: association by data aggregation

Genes (1452):
PTPN12, WDHD1, WRAP53, HMGA1, RNF4, MATR3, NCAPD3, GNAS, SMPD1, SLC2A1, TBXA2R, LYRM2, ZNF536, ZCCHC3, FBL, PPIA, BAG5, PPL, NENF, GPATCH3, TFDP1, WDR41, COL4A1, PTPRE, SCARF2,
STRN, KHDRBS1, HS3ST3B1, FZR1, DNAJC1, SMIM15, CREBL2, RAVER2, TXNDC11, ANGPTL1, COL16A1, NUP43, TOMM22, NATD1, SLK, SERF1A, TXN, ZNF106, VAMP5, RBKS, ZNF416, B3GNT9, HYCC1, HNRNPU, SLC22A3,
EIF5B, NUP62, EMILIN1, H4C1, LIPE, FAM174A, SOX1, DSTYK, INSIG2, H2BC13, LYSET, RFFL, BMPR2, COL27A1, KIF26B, ALKBH4, LRTM2, ZNF35, E2F5, MIMS2, TLL1, NHLRC1, MPPE1, KNDC1, PAIP1,
TM2D2, DNAJC19, H4C2, APLP2, CD247, DCLRE1A, ZNF655, SMYD2, RADIL, PTGES2, OGG1, KLHDC4, POLR1D, TRAPPC14, TMPO, CTPS1, GRHL3, RPL32, MAP3K21, SS18L1, ARPC5L, COMTD1, DIPK2A, PIGL, CMTM8,
C18orf32, ORMDL3, C1orf50, RFC1, MAN2A1, PCDHGA11, PTPN2, SOCS4, MED25, TOMM40, FBXL15, PRELID3A, ADRB2, RPH3AL, VTN, DSG2, CPE, BCLAF1, PSMA2, TRADD, BICD2, ATG16L1, CDC7, KIF22, USP22,
DBNDD2, LIPT2, ZBTB46, SERBP1, ATP5IF1, DENR, H1-0, WDR20, LRIG2, GSTCD, SCRIB, MICU2, CD151, ST3GAL4, ANKRD49, CAMK2G, ZRANB2, TUBB3, RABL6, PRDX5, UNG, ATPAF2, FOXO3, HSD11B2, CHCHD1,
CACNA2D3, INTS12, ACOT2, LIMK2, PDSS2, H2BC7, SLTM, CNN3, SVIL, SNU13, MTRES1, FAM185A, BCL11A, CTNNAL1, KCTD18, TPRKB, RBM38, ZNF394, GDPGP1, DPP8, PKD1, THEM6, LRWD1, FKBP3, SYNM,
YWHAB, SEPHS2, CEP78, IL6R, PGR, VAC14, WBP1, RHOT1, POFUT4, ADCY2, ROCK2, PAQR9, SUMF1, PFN1, KLF4, TCF7, ARMC6, RNPEP, GSE1, APOBEC3B, DYNLL2, ALAS1, SCN3B, VCF1, PID1,
MTUS1, CERS1, OTOP2, HECW2, GATC, DNAJC2, GPR137C, CA7, PPIL3, NUDT19, ZNHIT2, RNF151, GALR3, AP5B1, ALG5, RPL7A, PIK3IP1, CGAS, MMAA, TMEM245, ZNF668, GARS1, QRFPR, ABLIM2, GDF6,
SLC16A14, FOXF1, MGAT3, SLC36A4, ALDH1L2, DNAAF1, LONP1, RAB27B, BNIP2, POLE, ZFYVE28, PACS1, SPOCK2, H3C11, CINP, RXFP2, MRPL32, PAM, MED22, SETD5, NANS, SCYL3, EARS2, NDRG3, ZNF445,
SURF2, CEP57, PSMB3, PRKAR2B, SYCP2, ALOXE3, DNAJC8, IDH2, RAD23B, UBE2G2, KIT, POGLUT1, U2SURP, SLC25A29, CFL1, SIN3A, PCDHB11, IPO11, ERGIC2, GALNT3, TSN, DHX9, GLUL, MCM7, H3C2,
PDIA3, PIK3R2, SDF4, CALM1, RAB33B, PAX2, MTVR2, MOCOS, RASL10A, PFKFB3, ILKAP, HNRNPAB, BRCA2, PRDM16, RNASEH2B, ANKRD33B, PPP3CB, CD164, TPR, UBE2G1, SLC7A7, TESMIN, DENND2D, B3GNT1, CKAP2,
NSUN2, MMP15, IARS1, ZDHHC20, CDH1, PGP, RPE, NIPSNAP2, ZFP36L2, TBC1D24, RBM6, MAP2K5, BIRC6, LOC100652824, B4GALT1, SLC5A2, TRMT2A, TRIM65, CYLD, CRTAP, DENND1A, AIMP1, SNTB2, ITGAV, PARD3,
ROCK1, CCDC124, GPS1, BOP1, ATAD2B, SPAG8, ZFC3H1, CXXC4, TSNAX, TUSC2, PITHD1, NRTN, P3H4, ABHD1, COXFA4L3, EIF3A, ZFAT, CCNE2, ELOVL1, ZDHHC14, KRIT1, PTPRG, STAM, RCC1, FLT3,
S100PBP, DTX4, H1-5, PBX3, RASGRP1, MYO10, ZFYVE16, GSC, RNASEK, DGCR8, CEP68, BRMS1, UBALD2, ALKBH2, H4C3, FANCM, HOXD10, STAG1, SERTAD1, SFRP2, C20orf96, LRRC25, MCPH1, RAB1B, ZNF451,
USP39, DAXX, MRO, ARV1, NCAM1, PRR3, RASIP1, ARMC7, NR4A2, SOD2, SMAD7, SLC25A51, SINHCAF, CCDC88A, HNRNPDL, PABIR1, HOXA3, LPAR3, CDKN1B, KCNN2, RPS17, RGP1, SLC16A3, MISO1, WEE1,
PRPF40B, FRYL, WDR47, PM20D2, CAMK2B, CYP2S1, NCKAP5L, CCDC177, NAT8, PYCR2, SAP130, CDK11B, STK38, SEBOX, DOCK7, MAP3K5, THOC5, TSSK3, MCHR1, MRE11, ACOT4, SLC5A11, KLF5, GTPBP1, PKHD1,
SNAP23, SGF29, NOTUM, C19orf53, NIF3L1, RIOK3, MCRIP2, ECEL1, SLC25A10, ZNF48, PPM1K, SLC35B1, ZNF12, MAFG, PCDHA5, MAN2B1, EPC1, SENP8, SLC39A6, TAF12, MTMR4, SESN2, SUB1, ARMC9, RAF1,
DEFB114, CD3G, DOHH, FBXO8, USP38, KDM2A, PRSS8, PALM2AKAP2, PPP6C, HOXA11, UCK1, APBB2, H2AC7, RANBP1, RDX, PTEN, HEATR3, MIEF2, IFRD1, IGSF21, SKI, H2AX, RIPK1, TMEM50A, UNC5B,
SALL1, VRK2, HYAL2, PDXP, CNOT2, CATSPER2, KMT2B, PRDX1, NLRP10, CENPL, MAP3K4, UTP23, CDC50A, KCTD5, EIF4A2, VPS37A, VEZT, FAM171B, BABAM2, CLCA2, SLC9A8, HTR7, CYTH1, PTPN5, ETF1,
DGAT1, FOXQ1, TIMM21, PAPOLB, CRY1, TBK1, RXRB, C1QL1, GBX2, H2AC12, PIP4K2C, STAM2, TMED10, NDUFAF3, SP8, ONECUT3, CPNE1, CNBP, IHH, NOP2, PTCD1, PCDHGA9, SUOX, CDC5L, NOL7,
OLIG1, H2AZ1, ZNF202, CBX8, LURAP1L, PAK1IP1, TMEM11, RBM7, OR52I2, MIEF1, DGKZ, POLR3D, NAV2, ZBTB32, PLA2G2D, GPRC5C, DERL3, GAS1, UBR1, SS18, MTHFD1L, CACYBP, SEMA6C, CBFB, EPRS1,
ZBTB5, ACOT1, PHKB, TACC2, EIF3H, ITFG1, RAB10, PRRC1, INKA2, CFAP20, WNT5A, SNX4, CNOT11, LYPD1, COG4, SKA3, ISL2, ANTXR2, CCDC12, CA5A, MTF2, NES, KPNA2, KMT5B, NPTX1,
NKX2-1, RABEPK, LETM1, RBMS2, ZBTB22, TXNRD3, EXOSC8, H2AC6, PSMA3, PAPSS1, SOX11, FKBP5, WDR75, ARGLU1, FASTKD5, GTF2F1, PTPN9, ETV6, NOTCH2, PRKAB1, ACOT6, ATP6AP2, UPF1, BNC2, CHMP2A,
ESRRA, RBMX, SLC10A7, DUSP15, PCDHGB4, MFN1, DOLPP1, MYBL2, CMTM4, STAT5B, DEAF1, CATSPERZ, GNA14, H2AC8, AMBRA1, USF2, ZBTB25, NCBP2, ENO3, SLC35A5, FAAP100, HOPX, CASP14, KRT6A, PTPN6,
STAP2, NAPRT, MUS81, CIB1, LRRC40, PSMA4, ASB8, TRIM39, MOB1B, COL15A1, SLC19A2, FAM78A, ARHGDIA, CIAO3, EPHB2, BANP, CPNE2, RPTOR, NPTX2, PDLIM2, PLXNC1, MSN, TIPRL, IGSF1, PRELID3B,
THBS4, CLK1, NSFL1C, NDEL1, TBCK, CIDEB, CCDC18, MPLKIP, IFFO1, SFN, WNT9B, GORASP2, SH3GL1, FOXS1, SLC11A2, RFNG, BRICD5, SRRM2, HSPD1, NAE1, LNX2, TLX3, ESYT2, FMNL1, NR1D2,
CCNL2, MEDAG, PLCB3, SKIC2, FAM219B, E2F7, CD320, TBC1D9, KAT2A, CASP9, NDC1, CNOT7, NPTXR, CAPN7, TRA2A, H3C6, TMCC2, STAT1, UMPS, APLN, NCOR1, HELLS, DVL1, MBP, RANBP2,
MTARC2, MYO5A, ARPC5, GFRA4, HOXD8, DNAAF2, ENKD1, SEH1L, SUMO3, CNIH3, H2AC4, SLC15A4, CALM3, PER2, PRPH, TMEM80, MTDH, MARS2, VPS26B, SETDB1, GID4, RYBP, LMNB2, RAB6A, EDC4,
H2BC3, FAM241B, ADCY7, RARB, RER1, CCDC187, FOXA3, TNFAIP2, TOP6BL, HHAT, MIXL1, RBM12, PDZD8, CYFIP2, ONECUT1, PSMD7, MYOZ1, PDCD6IP, CRTC1, TSLIG3C, RPL28, FUBP1, ABHD5, USP16, MBLAC2,
C1QTNF3, YY1, ZKSCAN5, PGF, SPRED1, KIF13A, CREB3L3, DFFB, TRIM26, TIPARP, EEA1, TCP11L2, BMP1, C12orf57, DCK, EIF3M, TNFRSF21, FBLN1, YARS2, MIER1, NSG1, INHA, ATF5, NADK, RPS19,
COX6A1, KDM5B, COA8, FRMD6, RCAN2, SLC25A11, SNAI3, TIMM50, GALNT14, FUBP3, SRRM1, UBE3A, LRRK2, WASF3, ARVCF, TEF, GDF1, ANKRD54, PPM1G, ICAM5, ERI1, SWAP70, CABIN1, GNB1L, CEP135,
GSPT1, TYRO3, ANO6, CUL2, VLDLR, CES3, VDAC2, MAP3K6, LMO2, GABRA5, DOCK4, FSTL1, FERD3L, YAP1, WRNIP1, ENOPH1, PERP, SARM1, CABLES1, CCN2, SLC35F5, LOC646862, CDCA4, ZSWIM4, KLF13,
ING1, PRKCZ, NRG3, ALKBH5, SLC35D4, MTHFSD, AGPAT2, RPS20, AMPD3, P4HTM, H3C10, PEX2, HSF4, PTMA, TMEM168, NUP98, ARF4, DNASE1L2, SMARCE1, HSD17B4, ACTR1B, ITGB4, DESI2, VPS35, FASN,
AFG3L1P, HHEX, TMEM54, ID4, NRARP, PCDHGB5, NCOA5, KHK, B4GALNT3, H3C8, COX14, AKR1B1, H2BP2, JOSD1, UNC50, PHACTR4, P4HB, TOR1AIP2, FSTL4, TARDBP, TAPBPL, IBA57, GTF2A2, SAP30, METTL26,
SSBP4, LIX1, HPS6, INSM1, PSAT1, CASR, TMEM229B, DARS2, SDK2, CPSF4, IER5, UNC119, ARC, FBXO46, NDUFA13, ZNF428, MAPK1, ADAMTS20, CBLN1, XRCC2, HUNK, H3C3, H2AC14, NKX2-4, NUP188,
INTS8, ZNF219, NOG, SYT10, H2AC13, OTX1, RIOX1, GBA2, PSD, ANKRD13C, ANKRD37, SAP18, SART1, SLC2A8, TMEM192, KLHL31, XPO6, ITPKC, DHDDS, MRPS26, ROGDI, H4C14, SMYD4, ZPBP2, GNPDA1,
WIPF1, PRPF6, NGFR, CCNE1, ADSS2, RING1, SRM, ASB6, ADRA2C, BTBD6, ZNF438, RAI14, CUL5, PREP, HPDL, CD36, CORO6, RPA1, C3orf70, NCBP1, HSD17B8, TSPAN4, TCF12, DNAH5, STOML1,
RNF149, AAGAB, JUND, ZMIZ1, H2BC9, TACO1, TPK1, RWDD1, POP5, KLHL28, ARRDC2, TAF11, VPS36, KRT25, OVOL1, SLC25A1, IRAK3, SNX9, CDS2, PLEKHM3, GOLT1B, SECISBP2, DUSP26, LARGE1, CYP2R1,
ATOX1, ORC6, GAS2L1, ACTB, IFIT2, SAMD10, USP10, SMIM14, RB1CC1, NKX6-2, ADAMTS2, GMPPB, DCTD, SNAI1, SASH3, NEUROG2, SLX9, UBXN2A, SLC7A1, NIPBL, PPIB, ZBTB1, LSM6, EPB41L5, BMPER,
SMARCB1, AANAT, CHML, SRA1, ZNF706, DDX46, PSPH, UGGT1, B3GALT6, H2BC4, POU4F1, COLGALT2, MIPEP, THAP2, IKZF3, UBE2L3, HMGN1, ZNF398, BCOR, ATG4B, PITX1, MTX2, ACTG1, TXNDC9, ST8SIA5,
MIA3, TAL1, KLHDC8A, ERAL1, RPS2, B4GALT3, RHEB, SARAF, MGME1, ADPGK, PXMP2, FBXL7, CPSF4L, HINT2, ZMAT3, JAK1, ERO1B, CNNM2, UBE2O, NEFH, IL17RC, PLK4, RPS8, C1QBP, TIAM2,
AKAP1, ADAMTSL4, IPO9, LSM11, FKBP10, TRIM27, ERCC6L2, AMER2, VSX1, PITPNB, NKD2, TWIST2, H3C7, TMEM106C, VARS2, ZNF646, FARSA, PDPR, FGF18, DIAPH1, CHAF1A, LIG4, HMGN2, PCMT1, SMO,
H2BC11, SRD5A1, TPM4, TCF3, CSNK1D, SLC37A1, SCAMP1, RAD54B, CREB1, ZDHHC5, TLE4, GOT1, GOLPH3, NHLRC2, NDUFA6, GNPTG, MRPL52, ACOT12, H2BC17, COA5, PSMC2, GMEB2, DLL1, PSMB9, NLRX1,
USP13, UBE2T, TMED5, MRPL12, MRPL57, LRRC58, SNRPA1, AJUBA, TYR, MTCH2, IMPDH1, HCCS, NAGS, KCNQ1, HSF1, PTCD2, SLC6A2, MZB1, H2BC12, PHLDA3, SMTNL2, FDX1, ATG3, SP5, TMEM131,
SPMIP3, NFYC, SUGP2, BACC1, CLCN2, PLPP6, HMGA2, DENND5B, TAS2R31, OPRD1, ANKRD17, COX5A, COL18A1, CAAP1, ROR2, SHFL, ZNF277, AKAP10, PCGF2, CTU1, STK17B, RPL35, DNER, RPL14, TRIM59,
UBQLN1, STK25, CNOT3, CMTR1, HAS3, WAS, ELP2, H2AJ, CCDC69, KIAA2013, PPM1E, XKR7, TM2D3, SREBF1, TYW2, KCTD3, POMGNT2, PLEC, NFASC, FGF3, ACSL3, ZPR1, ZMYND19, ECH1, DNAJB4,
FAM76B, ANKIB1, RDH10, PTPRU, PLOD1, CHST2, NUCLEOLIN, TWSG1, TKT, OSR2, TICRR, ATP13A1, ATXN7L2, ARIH1, PDIK1L, ZNF513, TCAM1P, DNAI4, TOMM20, PIGY, PMPCB, FADS6, GSDME, RRP1B, HSPE1,
CELF1, TAC4, RFK, ADPRS, MRI1, RPS15A, KLRG2, INSM2, HMGXB4, MYPOP, SPART, GP1BB, RND2, SLC51B, NRXN2, ANKS1A, ZFP3, TTC7A, TXNDC16, IGSF8, DDX20, FOXO1, GGA2, EFTUD2, BCL11B,
H4C16, ARL8B, KIN, ISCA1, IQSEC3, IRX6, PACC1, AAAS, LTB4R, TRA2B, UBFD1, SLC27A2, ZNF786, RBM39, RECQL, SCCPDH, PIGP, RNF24, IAH1, ANKRD10, IL16, SNTG1, PSMA7, SNRPB, MTO1,
EMC8, ST14, PCDHB12, DNA2, ADD3, MAP2K2, ATP10A, DNAJC5, PTDSS2, OCLN, CHST8, BRCA1, BPNT2, PHYHIPL, COQ2, YTHDF2, H2BC14, KCNC3, DOLK, TPCN2, KLHL21, ZDHHC1, LMX1A, FOXD2, SHISA4,
NSMCE3, ENPP4, SH3RF1, TNFAIP8, FAM110B, ODR4, SSU72, TMBIM4, ZNF385B, TMEM179, SCAND1, TTC14, TRMT112, DALRD3, CHERP, MRPS7, ZC3H7A, P3H1, MARS1, UBE2K, HS6ST1, CCSER2, SEZ6, MSI2, TMEM62,
CABP7, MAP6D1, KANK4, RNF2, RPL17, NOL4, CD3D, TMPRSS11E, TSR3, TRIM7, H4C11, MAP6, ARF6, ZCCHC9, SLC18A1, CCT6A, HOXA5, TSSK6, ARL1, KHSRP, YARS1, RNF26, PPP1R35, CLDN3, NUMA1,
STAT3, RCN2, H4C4, NBR1, PPP3CC, ADRM1, VWA2, MTNAP1, RAB20, SPTAN1, CISD1, ABTB2, THAP4, CHIT1, SHE, PCDHB13, RELA, ATP6V1B2, RPL5, MECR, FBXL4, FAM13B, CLOCK, DCTN6, MRPL49,
NELFE, TMEM70, TOR1A, GTF3C1, DLX3, DNM1L, POLR2H, EIF3F, DZIP1L, MTMR9, H3C4, GCAT, NFAT5, EXOC2, OPN3, RASA3, FEM1B, NOL3, FLII, SIVA1, KANSL2, UBOX5, KCNMB4, CTRL, CHGB,
GTF3A, HSDL1, POLR1E, ZBTB44, PTHLH, LMLN, RNF44, RPL7, POMT1, PRMT2IP, RAB23, MYO5B, RPL10A, SOCS3, DSTN, FNDC3B, H3C1, LDLRAP1, HOXC12, PPP1R14B, SSTR2, HMCN1, SPON1, CD83, EAF2,
CRYBA1, TP53, UST, HOMER1, DNAAF19, NEBL, OAS1, PCDHGB7, MSH6, DMBT1, COL4A2, SLC30A5, MRPL48, MESP2, COQ8B, ATP5F1C, SOWAHD, TAP1, SNX5, GGA3, SOCS2, MAT2A, PPP4R3A, WNT10B, DRC9,
NDUFS5, DUS3L, PCDHGA8, WDR83, LRRC24, MCOLN1, ENO1, DNAJA1, TTC9, FOXC2, RFC4, H1-1, XYLT1, COPG2, ITGB1, IPMK, TRAPPC5, NTNG2, PGLS, PTPN3, MAP1LC3B, RAB9B, DNAJC16, VPS4B, FGD6,
MPND, GJC1

Study: PMID:19339689
